Curated Gene Ontology annotations of one organism
Evidence codes: ISS sequence or structural similarity

glycerol kinase activity (molecular function, GO:0004370)
- glpK (Glycerol kinase): enables, ISS

glycerol metabolic process (biological process, GO:0006071)
- glpK: involved in, ISS

Organism: Ligilactobacillus salivarius UCC118
